T cell costimulation (GO:0031295)
Homo sapiens, miEAA, GO Annotations indirect mature

microRNAs (587):
hsa-let-7a-2-3p, hsa-let-7a-5p, hsa-let-7b-5p, hsa-let-7c-5p, hsa-let-7d-5p, hsa-let-7e-5p, hsa-let-7f-5p, hsa-let-7g-3p, hsa-let-7g-5p, hsa-let-7i-5p, hsa-miR-1-3p, hsa-miR-100-5p, hsa-miR-103a-2-5p, hsa-miR-103a-3p, hsa-miR-105-5p, hsa-miR-106a-5p, hsa-miR-106b-5p, hsa-miR-107, hsa-miR-10a-5p, hsa-miR-10b-3p, hsa-miR-10b-5p, hsa-miR-1180-3p, hsa-miR-1203, hsa-miR-1208, hsa-miR-122-5p,
hsa-miR-1224-3p, hsa-miR-1225-3p, hsa-miR-1228-3p, hsa-miR-1233-5p, hsa-miR-1237-3p, hsa-miR-1238-3p, hsa-miR-124-3p, hsa-miR-1247-3p, hsa-miR-1248, hsa-miR-1249-5p, hsa-miR-1255a, hsa-miR-1255b-5p, hsa-miR-1257, hsa-miR-125a-3p, hsa-miR-125a-5p, hsa-miR-125b-2-3p, hsa-miR-125b-5p, hsa-miR-126-3p, hsa-miR-1260a, hsa-miR-1260b, hsa-miR-1261, hsa-miR-1273c, hsa-miR-1273h-5p, hsa-miR-1275, hsa-miR-128-3p,
hsa-miR-1281, hsa-miR-1288-5p, hsa-miR-129-5p, hsa-miR-1295b-5p, hsa-miR-1299, hsa-miR-1304-3p, hsa-miR-1307-3p, hsa-miR-130b-5p, hsa-miR-133b, hsa-miR-135a-5p, hsa-miR-138-5p, hsa-miR-139-5p, hsa-miR-140-5p, hsa-miR-142-3p, hsa-miR-143-3p, hsa-miR-143-5p, hsa-miR-144-3p, hsa-miR-145-5p, hsa-miR-146a-5p, hsa-miR-146b-5p, hsa-miR-148b-3p, hsa-miR-149-3p, hsa-miR-152-3p, hsa-miR-152-5p, hsa-miR-155-5p,
hsa-miR-15a-5p, hsa-miR-15b-5p, hsa-miR-16-5p, hsa-miR-17-5p, hsa-miR-181a-5p, hsa-miR-1825, hsa-miR-1827, hsa-miR-183-5p, hsa-miR-184, hsa-miR-185-3p, hsa-miR-185-5p, hsa-miR-186-3p, hsa-miR-186-5p, hsa-miR-187-5p, hsa-miR-188-3p, hsa-miR-188-5p, hsa-miR-1908-5p, hsa-miR-1910-3p, hsa-miR-1911-3p, hsa-miR-1912-3p, hsa-miR-1915-3p, hsa-miR-192-3p, hsa-miR-192-5p, hsa-miR-193b-3p, hsa-miR-194-5p,
hsa-miR-195-5p, hsa-miR-196b-5p, hsa-miR-199a-3p, hsa-miR-199a-5p, hsa-miR-199b-5p, hsa-miR-19a-3p, hsa-miR-200b-3p, hsa-miR-203a-3p, hsa-miR-204-5p, hsa-miR-205-5p, hsa-miR-206, hsa-miR-208a-5p, hsa-miR-208b-5p, hsa-miR-20a-5p, hsa-miR-20b-5p, hsa-miR-211-3p, hsa-miR-211-5p, hsa-miR-2114-5p, hsa-miR-214-3p, hsa-miR-218-5p, hsa-miR-219b-5p, hsa-miR-22-3p, hsa-miR-221-3p, hsa-miR-222-3p, hsa-miR-224-5p,
hsa-miR-23a-3p, hsa-miR-23b-3p, hsa-miR-24-3p, hsa-miR-2467-3p, hsa-miR-2467-5p, hsa-miR-25-3p, hsa-miR-26b-5p, hsa-miR-27a-5p, hsa-miR-29c-3p, hsa-miR-302a-3p, hsa-miR-302b-3p, hsa-miR-302c-3p, hsa-miR-302d-3p, hsa-miR-302e, hsa-miR-3065-3p, hsa-miR-30b-3p, hsa-miR-30c-1-3p, hsa-miR-30c-2-3p, hsa-miR-31-5p, hsa-miR-3120-5p, hsa-miR-3122, hsa-miR-3133, hsa-miR-3135a, hsa-miR-3135b, hsa-miR-3140-3p,
hsa-miR-3148, hsa-miR-3149, hsa-miR-3151-5p, hsa-miR-3152-3p, hsa-miR-3156-3p, hsa-miR-3156-5p, hsa-miR-3178, hsa-miR-3180, hsa-miR-3180-3p, hsa-miR-3182, hsa-miR-3191-5p, hsa-miR-3194-5p, hsa-miR-3196, hsa-miR-3197, hsa-miR-3198, hsa-miR-32-3p, hsa-miR-32-5p, hsa-miR-3201, hsa-miR-320a-3p, hsa-miR-324-5p, hsa-miR-326, hsa-miR-328-5p, hsa-miR-329-3p, hsa-miR-330-5p, hsa-miR-335-5p,
hsa-miR-338-5p, hsa-miR-33a-5p, hsa-miR-33b-5p, hsa-miR-340-3p, hsa-miR-340-5p, hsa-miR-345-5p, hsa-miR-34a-3p, hsa-miR-34a-5p, hsa-miR-34b-5p, hsa-miR-34c-3p, hsa-miR-34c-5p, hsa-miR-3609, hsa-miR-361-3p, hsa-miR-3612, hsa-miR-3613-3p, hsa-miR-3613-5p, hsa-miR-362-3p, hsa-miR-363-3p, hsa-miR-363-5p, hsa-miR-3650, hsa-miR-3652, hsa-miR-365a-3p, hsa-miR-365b-3p, hsa-miR-3663-5p, hsa-miR-3664-5p,
hsa-miR-3667-3p, hsa-miR-367-3p, hsa-miR-3675-3p, hsa-miR-3678-3p, hsa-miR-3689a-3p, hsa-miR-3689b-3p, hsa-miR-3689c, hsa-miR-3689d, hsa-miR-3691-3p, hsa-miR-3691-5p, hsa-miR-370-3p, hsa-miR-371a-5p, hsa-miR-371b-5p, hsa-miR-372-3p, hsa-miR-372-5p, hsa-miR-373-3p, hsa-miR-373-5p, hsa-miR-374b-5p, hsa-miR-375-3p, hsa-miR-376b-5p, hsa-miR-376c-5p, hsa-miR-378a-3p, hsa-miR-378b, hsa-miR-378c, hsa-miR-378d,
hsa-miR-378e, hsa-miR-378f, hsa-miR-378h, hsa-miR-378i, hsa-miR-378j, hsa-miR-380-5p, hsa-miR-382-3p, hsa-miR-383-3p, hsa-miR-3913-5p, hsa-miR-3924, hsa-miR-3929, hsa-miR-3973, hsa-miR-3974, hsa-miR-3977, hsa-miR-3978, hsa-miR-409-3p, hsa-miR-411-5p, hsa-miR-422a, hsa-miR-424-5p, hsa-miR-4252, hsa-miR-4256, hsa-miR-4258, hsa-miR-4263, hsa-miR-4267, hsa-miR-4270,
hsa-miR-4272, hsa-miR-4276, hsa-miR-4277, hsa-miR-4278, hsa-miR-4284, hsa-miR-4287, hsa-miR-4292, hsa-miR-4308, hsa-miR-4309, hsa-miR-431-5p, hsa-miR-4320, hsa-miR-4330, hsa-miR-4430, hsa-miR-4433a-3p, hsa-miR-4433a-5p, hsa-miR-4433b-5p, hsa-miR-4438, hsa-miR-4441, hsa-miR-4447, hsa-miR-4455, hsa-miR-4457, hsa-miR-4458, hsa-miR-4463, hsa-miR-4468, hsa-miR-4472,
hsa-miR-4478, hsa-miR-4480, hsa-miR-4485-5p, hsa-miR-4486, hsa-miR-4496, hsa-miR-4499, hsa-miR-4500, hsa-miR-4503, hsa-miR-4505, hsa-miR-4508, hsa-miR-450a-1-3p, hsa-miR-4513, hsa-miR-4514, hsa-miR-4517, hsa-miR-451a, hsa-miR-4522, hsa-miR-4525, hsa-miR-4528, hsa-miR-4537, hsa-miR-455-3p, hsa-miR-4635, hsa-miR-4638-3p, hsa-miR-4638-5p, hsa-miR-4639-3p, hsa-miR-4643,
hsa-miR-4645-5p, hsa-miR-4649-3p, hsa-miR-4659a-3p, hsa-miR-4659b-3p, hsa-miR-466, hsa-miR-4665-5p, hsa-miR-4668-5p, hsa-miR-4670-3p, hsa-miR-4673, hsa-miR-4683, hsa-miR-4685-3p, hsa-miR-4685-5p, hsa-miR-4687-3p, hsa-miR-4689, hsa-miR-4691-3p, hsa-miR-4691-5p, hsa-miR-4692, hsa-miR-4695-3p, hsa-miR-4697-3p, hsa-miR-4699-5p, hsa-miR-4705, hsa-miR-4707-3p, hsa-miR-4716-3p, hsa-miR-4722-5p, hsa-miR-4723-5p,
hsa-miR-4724-3p, hsa-miR-4726-3p, hsa-miR-4727-5p, hsa-miR-4728-5p, hsa-miR-4731-3p, hsa-miR-4731-5p, hsa-miR-4735-5p, hsa-miR-4742-3p, hsa-miR-4747-3p, hsa-miR-4752, hsa-miR-4753-3p, hsa-miR-4755-3p, hsa-miR-4757-3p, hsa-miR-4767, hsa-miR-4768-3p, hsa-miR-4768-5p, hsa-miR-4772-3p, hsa-miR-4775, hsa-miR-4776-3p, hsa-miR-4778-3p, hsa-miR-4782-5p, hsa-miR-4783-5p, hsa-miR-4789-3p, hsa-miR-4790-3p, hsa-miR-4791,
hsa-miR-4793-3p, hsa-miR-4796-3p, hsa-miR-4801, hsa-miR-4804-5p, hsa-miR-485-5p, hsa-miR-489-3p, hsa-miR-490-5p, hsa-miR-494-3p, hsa-miR-495-3p, hsa-miR-496, hsa-miR-497-5p, hsa-miR-498-5p, hsa-miR-5001-3p, hsa-miR-5004-3p, hsa-miR-500a-3p, hsa-miR-500b-3p, hsa-miR-5010-5p, hsa-miR-504-3p, hsa-miR-508-5p, hsa-miR-5089-5p, hsa-miR-509-3p, hsa-miR-512-3p, hsa-miR-513a-5p, hsa-miR-513b-5p, hsa-miR-516b-5p,
hsa-miR-5186, hsa-miR-5189-3p, hsa-miR-518c-5p, hsa-miR-5190, hsa-miR-5193, hsa-miR-519a-3p, hsa-miR-519d-3p, hsa-miR-520a-3p, hsa-miR-520b-3p, hsa-miR-520c-3p, hsa-miR-520d-3p, hsa-miR-520d-5p, hsa-miR-520e-3p, hsa-miR-520g-3p, hsa-miR-520h, hsa-miR-524-5p, hsa-miR-526b-3p, hsa-miR-539-5p, hsa-miR-541-3p, hsa-miR-542-3p, hsa-miR-548aa, hsa-miR-548ac, hsa-miR-548ae-3p, hsa-miR-548ah-3p, hsa-miR-548ah-5p,
hsa-miR-548aj-3p, hsa-miR-548am-3p, hsa-miR-548ap-3p, hsa-miR-548aq-3p, hsa-miR-548b-3p, hsa-miR-548bb-3p, hsa-miR-548c-3p, hsa-miR-548d-3p, hsa-miR-548h-3p, hsa-miR-548j-3p, hsa-miR-548l, hsa-miR-548n, hsa-miR-548t-3p, hsa-miR-548v, hsa-miR-548x-3p, hsa-miR-548z, hsa-miR-554, hsa-miR-556-5p, hsa-miR-5580-3p, hsa-miR-5586-3p, hsa-miR-5589-5p, hsa-miR-564, hsa-miR-5681a, hsa-miR-5693, hsa-miR-5698,
hsa-miR-570-3p, hsa-miR-5706, hsa-miR-574-5p, hsa-miR-5787, hsa-miR-584-3p, hsa-miR-584-5p, hsa-miR-589-5p, hsa-miR-590-3p, hsa-miR-593-3p, hsa-miR-601, hsa-miR-6077, hsa-miR-6089, hsa-miR-6128, hsa-miR-6131, hsa-miR-6134, hsa-miR-616-5p, hsa-miR-6165, hsa-miR-619-5p, hsa-miR-624-3p, hsa-miR-625-3p, hsa-miR-625-5p, hsa-miR-627-3p, hsa-miR-628-5p, hsa-miR-637, hsa-miR-6499-3p,
hsa-miR-650, hsa-miR-6502-3p, hsa-miR-6503-3p, hsa-miR-6504-3p, hsa-miR-6506-5p, hsa-miR-651-3p, hsa-miR-6510-3p, hsa-miR-6511a-5p, hsa-miR-6511b-5p, hsa-miR-6512-3p, hsa-miR-6513-5p, hsa-miR-654-3p, hsa-miR-654-5p, hsa-miR-660-3p, hsa-miR-663a, hsa-miR-665, hsa-miR-670-3p, hsa-miR-671-5p, hsa-miR-6720-5p, hsa-miR-6722-5p, hsa-miR-6729-3p, hsa-miR-6731-5p, hsa-miR-6732-5p, hsa-miR-6736-3p, hsa-miR-6738-3p,
hsa-miR-6741-3p, hsa-miR-6744-5p, hsa-miR-6749-3p, hsa-miR-6753-3p, hsa-miR-6753-5p, hsa-miR-6754-5p, hsa-miR-6758-3p, hsa-miR-6760-3p, hsa-miR-6760-5p, hsa-miR-6764-3p, hsa-miR-6764-5p, hsa-miR-6765-5p, hsa-miR-6768-3p, hsa-miR-6769a-5p, hsa-miR-6769b-5p, hsa-miR-6777-3p, hsa-miR-6778-3p, hsa-miR-6779-5p, hsa-miR-6780a-5p, hsa-miR-6785-5p, hsa-miR-6787-5p, hsa-miR-6788-5p, hsa-miR-6791-5p, hsa-miR-6792-3p, hsa-miR-6792-5p,
hsa-miR-6793-3p, hsa-miR-6794-3p, hsa-miR-6794-5p, hsa-miR-6795-5p, hsa-miR-6797-5p, hsa-miR-6799-5p, hsa-miR-6805-5p, hsa-miR-6806-5p, hsa-miR-6807-5p, hsa-miR-6809-3p, hsa-miR-6811-5p, hsa-miR-6816-5p, hsa-miR-6817-3p, hsa-miR-6824-3p, hsa-miR-6825-5p, hsa-miR-6826-5p, hsa-miR-6827-3p, hsa-miR-6832-3p, hsa-miR-6833-3p, hsa-miR-6836-3p, hsa-miR-6837-5p, hsa-miR-6838-5p, hsa-miR-6839-5p, hsa-miR-6840-3p, hsa-miR-6855-3p,
hsa-miR-6866-3p, hsa-miR-6867-5p, hsa-miR-6869-5p, hsa-miR-6870-3p, hsa-miR-6870-5p, hsa-miR-6871-3p, hsa-miR-6873-3p, hsa-miR-6875-3p, hsa-miR-6883-5p, hsa-miR-6884-5p, hsa-miR-6885-5p, hsa-miR-6887-5p, hsa-miR-6888-3p, hsa-miR-6888-5p, hsa-miR-6890-3p, hsa-miR-6892-5p, hsa-miR-6894-3p, hsa-miR-7-5p, hsa-miR-708-5p, hsa-miR-7106-3p, hsa-miR-7106-5p, hsa-miR-7107-3p, hsa-miR-7109-5p, hsa-miR-7110-3p, hsa-miR-7111-5p,
hsa-miR-7112-5p, hsa-miR-7113-5p, hsa-miR-7114-5p, hsa-miR-7151-3p, hsa-miR-7156-3p, hsa-miR-758-3p, hsa-miR-766-3p, hsa-miR-766-5p, hsa-miR-7703, hsa-miR-7975, hsa-miR-7977, hsa-miR-8055, hsa-miR-8056, hsa-miR-8070, hsa-miR-8071, hsa-miR-8081, hsa-miR-8085, hsa-miR-8485, hsa-miR-873-3p, hsa-miR-873-5p, hsa-miR-875-3p, hsa-miR-885-3p, hsa-miR-887-5p, hsa-miR-888-3p, hsa-miR-891a-3p,
hsa-miR-9-5p, hsa-miR-92a-2-5p, hsa-miR-92a-3p, hsa-miR-92b-3p, hsa-miR-92b-5p, hsa-miR-93-3p, hsa-miR-93-5p, hsa-miR-940, hsa-miR-942-5p, hsa-miR-9500, hsa-miR-98-5p, hsa-miR-99a-5p
